hepatic artery
Homo sapiens, Harmonizome dataset TISSUES Text-mining Tissue Protein Expression Evidence Scores

An artery that distributes blood to the liver, pancreas and gallbladder as well as to the stomach and duodenal portion of the small intestine. (BRENDA Tissue and Enzyme Source Ontology, BTO_0004307)

Set type: tissue
Association: protein-tissue associations from automated text-mining of biomedical literature
Measurement: association by text-mining

Genes (125):
- GOT1 (glutamic-oxaloacetic transaminase 1)
- GOT2 (glutamic-oxaloacetic transaminase 2)
- AFP (alpha fetoprotein)
- ALB (albumin)
- DHX9 (DExH-box helicase 9)
- CGA (glycoprotein hormones, alpha polypeptide)
- SST (somatostatin)
- GCG (glucagon)
- F2 (coagulation factor II, thrombin)
- RELT (RELT TNF receptor)
- HAS1 (hyaluronan synthase 1)
- INS (insulin)
- ARMC2 (armadillo repeat containing 2)
- F12 (coagulation factor XII)
- ALPG (alkaline phosphatase, germ cell)
- ALPL (alkaline phosphatase, biomineralization associated)
- ALPP (alkaline phosphatase, placental)
- ABO (ABO, alpha 1-3-N-acetylgalactosaminyltransferase and alpha 1-3-galactosyltransferase)
- IL2 (interleukin 2)
- TYMS (thymidylate synthetase)
- DPYD (dihydropyrimidine dehydrogenase)
- F5 (coagulation factor V)
- BLOC1S3 (biogenesis of lysosomal organelles complex 1 subunit 3)
- SLC50A1 (solute carrier family 50 member 1)
- PIDD1 (p53-induced death domain protein 1)
- SOD2 (superoxide dismutase 2)
- CHGA (chromogranin A)
- LIPI (lipase I)
- PXDNL (peroxidasin like)
- SLC35F5 (solute carrier family 35 member F5)
- TNF (tumor necrosis factor)
- PTPRE (protein tyrosine phosphatase receptor type E)
- FAR2 (fatty acyl-CoA reductase 2)
- PGRMC1 (progesterone receptor membrane component 1)
- IFNA2 (interferon alpha 2)
- PTP4A1 (protein tyrosine phosphatase 4A1)
- SERTAD3 (SERTA domain containing 3)
- GLB1 (galactosidase beta 1)
- SMUG1 (single-strand-selective monofunctional uracil-DNA glycosylase 1)
- MLX (MAX dimerization protein MLX)
- NCOA1 (nuclear receptor coactivator 1)
- CREG1 (cellular repressor of E1A stimulated genes 1)
- KIFC3 (kinesin family member C3)
- PPY (pancreatic polypeptide)
- GAST (gastrin)
- LY86 (lymphocyte antigen 86)
- UMPS (uridine monophosphate synthetase)
- MTOR (mechanistic target of rapamycin kinase)
- ACVRL1 (activin A receptor like type 1)
- GLS2 (glutaminase 2)
- SERPINC1 (serpin family C member 1)
- F8 (coagulation factor VIII)
- GIP (gastric inhibitory polypeptide)
- CAT (catalase)
- PIGA (phosphatidylinositol glycan anchor biosynthesis class A)
- VEGFA (vascular endothelial growth factor A)
- TP53 (tumor protein p53)
- CD34 (CD34 molecule)
- MPO (myeloperoxidase)
- KRT37 (keratin 37)
- EDN1 (endothelin 1)
- CALCA (calcitonin related polypeptide alpha)
- VIP (vasoactive intestinal peptide)
- KIR2DL4 (killer cell immunoglobulin like receptor, two Ig domains and long cytoplasmic tail 4)
- CABIN1 (calcineurin binding protein 1)
- PCNA (proliferating cell nuclear antigen)
- CASP3 (caspase 3)
- TERF2 (telomeric repeat binding factor 2)
- TAC1 (tachykinin precursor 1)
- PTHLH (parathyroid hormone like hormone)
- PAPPA (pappalysin 1)
- SLC51B (SLC51 subunit beta)
- F3 (coagulation factor III, tissue factor)
- OTC (ornithine transcarbamylase)
- NOS3 (nitric oxide synthase 3)
- ICAM1 (intercellular adhesion molecule 1)
- MEN1 (menin 1)
- EXOC2 (exocyst complex component 2)
- PTH (parathyroid hormone)
- FLVCR2 (FLVCR choline and putative heme transporter 2)
- PLAT (plasminogen activator, tissue type)
- PER2 (period circadian regulator 2)
- SH3PXD2B (SH3 and PX domains 2B)
- AGXT (alanine--glyoxylate aminotransferase)
- DNA2 (DNA replication helicase/nuclease 2)
- VEGFC (vascular endothelial growth factor C)
- PXDN (peroxidasin)
- CYP20A1 (cytochrome P450 family 20 subfamily A member 1)
- TYMP (thymidine phosphorylase)
- IGLL1 (immunoglobulin lambda like polypeptide 1)
- NCAM1 (neural cell adhesion molecule 1)
- DNTT (DNA nucleotidylexotransferase)
- IFNA1 (interferon alpha 1)
- INF2 (inverted formin 2)
- SLC51A (solute carrier family 51 member A)
- PROS1 (protein S)
- KCNG1 (potassium voltage-gated channel modifier subfamily G member 1)
- ACAP3 (ArfGAP with coiled-coil, ankyrin repeat and PH domains 3)
- ENO2 (enolase 2)
- SLC5A8 (solute carrier family 5 member 8)
- TNNI3 (troponin I3, cardiac type)
- PER1 (period circadian regulator 1)
- HRC (histidine rich calcium binding protein)
- ACE (angiotensin I converting enzyme)
- MIER1 (MIER1 transcriptional regulator)
- PKLR (pyruvate kinase L/R)
- IL6 (interleukin 6)
- HRH4 (histamine receptor H4)
- HAGH (hydroxyacylglutathione hydrolase)
- RLN2 (relaxin 2)
- VWF (von Willebrand factor)
- CP (ceruloplasmin)
- BAX (BCL2 associated X, apoptosis regulator)
- MMP9 (matrix metallopeptidase 9)
- KRT7 (keratin 7)
- NCBP1 (nuclear cap binding protein subunit 1)
- CAV1 (caveolin 1)
- CNOT1 (CCR4-NOT transcription complex subunit 1)
- DCTD (dCMP deaminase)
- KNG1 (kininogen 1)
- ALLC (allantoicase)
- PYGB (glycogen phosphorylase B)
- PYGL (glycogen phosphorylase L)
- TMPRSS11D (transmembrane serine protease 11D)
- MID2 (midline 2)
